# myristoyltransferase activity

Organism: Macaca mulatta
Source: Gene Ontology annotations
Aspect: molecular function
Evidence codes: IEA electronic annotation

Catalysis of the transfer of a myristoyl (CH3-[CH2]12-CO-) group to an acceptor molecule.

Genes annotated directly (1):
- NMT1 (N-myristoyltransferase 1): enables, IEA

Further genes annotated to more specific terms (4):
ACAA1, NMT2, SCP2, ZDHHC2

Identifier: GO:0019107
Parent terms: is a acyltransferase activity, transferring groups other than amino-acyl groups
Child terms with annotated genes: glycylpeptide N-tetradecanoyltransferase activity (2); peptidyl-lysine N6-myristoyltransferase activity (2); protein-cysteine S-myristoyltransferase activity (1); acetyl-CoA C-myristoyltransferase activity (2)
